Transcription factor: SIX1 (SIX homeobox 1)
Species: Homo sapiens
Database: ChEA3 tissue library, innate immunity
Content: genes co-expressed with the factor in samples of this tissue

Co-expressed genes (300):
SIX4, RP11-402P6.13, AL590763.16, CXorf49, CXorf49B, ASPM, ONECUT2, RP11-402P6.9, GINS1, RP11-38J22.2, TRDJ3, TRDJ4, TRDC, PRAC2, CEP55, CDCA2, PBK, ERLEC1P1, TOP2A, CYB5B, SF3B3, DLGAP5, RAD21, CENPF, SHCBP1,
KPNA2, NUF2, IFITM5, SIGLEC29P, TRDJ2, TMPO, TCL1B, WNT10B, RP11-551L14.8, NCAPG2, KIF11, AC005682.6, GAS2, TTK, LCT, CCDC68, KIF14, NUP205, KIF2C, SIGLEC28P, MNX1, TP63, CSE1L, NCAPG, NKD2,
HNRNPA1, SRPK2, CIP2A, TUBA1B, PUS7, MELK, SNX18P7, PLAAT2, BUB1, RP11-402P6.12, TIMELESS, RP11-325P15.1, AURKA, RP11-599J14.2, SMC2, HSP90AB1, RAET1L, GLT1D1, TCL1A, HOXB4, SLFN13, MCM4, MGAT3, BNIP3P11, RPL12P10,
INCENP, STIL, CCNB1, MBTPS1, CIT, BAZ1B, RP11-415I12.2, ATAD2, TIGD4, RUMY3, TUBB, TICRR, UTP20, RP11-22B23.2, CDC25A, ARHGAP11A, RP11-520B13.8, KIF15, PRC1, TPX2, KNL1, MDC1, CCT2, RUMY4, NEK2,
TAC3, HMMR, DUSP5P1, C12orf75, CAND1, ZNF705EP, CENPE, ECT2, KCNS3, PDLIM1, ESPL1, GLRB, RP11-551L14.7, NLRP6, PARPBP, KIFC1, NUSAP1, TBX20, NCAPD2, RORB, MKI67, ANLN, ELOVL6, PRR11, CENPN,
NUP153, DDN, SKA3, RINT1, SPDL1, RP11-326C3.4, KARS1, SPAG5, E2F7, SENP1, SRPK1, PARP1, MFAP3L, CDCA8, RAD54L, NUP160, HEATR1, RFWD3, GMNN, KIF20B, ESYT2, TUBA8, RP11-381E24.1, SGO2, PLK4,
FAM220CP, KIF4A, RP11-365F18.6, POLQ, RTL9, ORC1, DEPDC1, BUB1B, NKAIN2, ZNRF2P2, FTSJ3, DTL, UBE2C, PAICS, RRM1, CBX2, BRCA1, CDKN2C, SLC10A5, PRKDC, VN1R42P, RAD54B, LCE5A, KPNB1, SSRP1,
HSPD1, CENPA, IFNL2, SNX25P1, GOLGA8UP, DNAJC12, ANO4, RP11-540B6.3, UBE2T, CDC6, VN1R51P, WDHD1, THNSL1, VIRMA, MCM8, ADAMTS18, GTSF1, RAPGEF5, GXYLT2, TFDP1, SUPT16H, RPL6, AC006130.4, AP1G1, KIF18A,
VARS1, TERF2, MND1, POLR3B, FOXM1, DLX1, KCNMB2, GNG13, GMPS, SERHL2, ANP32E, SMARCD1, PLK1, DHX9, MCM7, RAN, AC108463.2, NOL11, IGLJ1, DIPK1C, USP10, RP11-420C9.1, USP1, SMG7, ERCC6L,
DROSHA, IFT56, RUMY2, RACGAP1, PTGES3, ACRV1, ADAR, LDHB, SERPINB12, CDC27, NUP155, EXO1, STMN1, NEK2P4, CCT3, ILF2, GSX2, CHAF1A, USP13, PTMA, MYBPC2, CSNK2A1, GTF2I, OXCT1, CDK1,
FANCI, AKAP8P1, NAE1, HMGA1P8, AMBN, DNA2, PRKD1, BAIAP2L1, MTFR2, CTC-756D1.1, MCM6, DNM1L, HNRNPU, NEDD1, FAM111B, ZBED1P1, VN2R10P, PGGHG, MYBL2, DEK, SHISA7, SPDYE12, ZHX1, KHDRBS1, KNTC1,
BORA, TSSK5P, MYBPH, UHRF1, SHQ1, MCM10, SMC4, IGLVVII-41-1, PLEKHH1, CDH17, ARHGAP42, XPO1, BRI3BP, CCT5, XRCC6, DDX19A, POGLUT2, CH507-236L23.2, CH507-338C24.2, RP11-411B10.8, BRIP1, UTP4, ABCB10, GEMIN5, CTCF
